Organism: Homo sapiens
Source: Harmonizome dataset CTD Gene-Chemical Interactions
Set type: chemical
Association: gene-chemical associations by manual literature curation
Measurement: association by literature curation

Genes (79):
ACE, ACOX1, ACP5, AGT, AHR, AKT1, ALPL, AVP, CASP3, CAT, CAV1, CAV3, CD68, CDK1, CDKN1A, CDKN2A, CREBBP, CYP1A1, DNMT1, EP300, FBXO32, GJA1, GPX1, GSK3B, GSR,
H3-4, H4C16, HAVCR1, HBA1, HDAC1, HIF1A, HMOX1, HSPB1, ICAM1, IGF1, IGF2, IKBKB, IL10, IL1B, IL4, IL6, INS, INSR, IRS1, JUN, LEP, LEPR, MAPK1, MAPK3, MAPK8,
MAPK9, NOS3, NQO1, NTS, OLR1, PARP1, PC, PIK3R1, PLK1, POLB, PPARA, PRKDC, PRL, PTPN1, RELA, RPS6KB1, SLC13A4, SLC2A1, SLC2A3, SLC2A4, SOD1, SOD2, STAR, TF, TGFB1,
TIMP1, TNF, TP53, VASP

Gene list: Chromium
A chromium group element atom that has formula Cr. (Chemical Entities of Biological Interest Ontology, CHEBI_28073)
Link: http://ctdbase.org/detail.go?type=chem&acc=D002857
